GO term: regulation of mesoderm development
Species: Mus musculus
Database: Gene Ontology annotations
Description: Any process that modulates the frequency, rate or extent of mesoderm development.
Identifier: GO:2000380
Parent terms: is a regulation of developmental process
Regulates: regulates mesoderm development
Child terms with annotated genes: negative regulation of mesoderm development (4); positive regulation of mesoderm development (2)
Aspect: biological process
Evidence codes: ISO sequence orthology; ISS sequence or structural similarity

Genes annotated directly (1):
- Pus7 (pseudouridylate synthase 7): involved in, ISS; ISO

Further genes annotated to more specific terms (6):
- Etv2 (ets variant 2)
- Trp63 (transformation related protein 63)
- Cer1 (cerberus 1, DAN family BMP antagonist)
- Mixl1 (Mix paired-like homeobox)
- Rps6ka6 (ribosomal protein S6 kinase A6)
- Sall1 (spalt like transcription factor 1)
